Disease: hypotrichosis
Species: Drosophila melanogaster
Database: Alliance of Genome Resources disease annotations
Description: A hair disease that is characterized by sparse hair on the scalp resulting from abnormal hair follicle development and has material basis in mutations in proteins involved in hair growth, division or proliferation of cells within hair follicles.
Identifier: DOID:4535
Synonyms: Hypotrichoses
Parent terms: is a hair disease
Child terms with annotated genes: autosomal recessive congenital ichthyosis 11 (2); diphthamide deficiency syndrome (3); Nicolaides-Baraitser syndrome (1); hypotrichosis 1 (1); hypotrichosis 4 (1); hypotrichosis 5 (1); hypotrichosis 7 (3); hypotrichosis 11 (1); hypotrichosis 12 (1); hypotrichosis-lymphedema-telangiectasia syndrome (1); Schopf-Schulz-Passarge syndrome (1); hypohidrotic ectodermal dysplasia (5); alopecia (28)
Evidence codes: IEA electronic annotation

Associated genes (2):
- Tace (tace): implicated via orthology, IEA based on ADAM17 (Hsa)
- Poc1 (Proteome of centrioles 1): implicated via orthology, IEA based on POC1A (Hsa)

Further genes annotated to more specific terms (43):
SREBP flw Sb key Zpr1 S2P SmE HtrA2 Su(var)3-3 hbn CG8907 Kdm5 Sur-8 Dph1 Kdm3 HDAC1 Dph2 Traf6 CG4806 Odc2 Wnt10 C901 Yp3 Odc1 HDAC4
Kdm4A Pph13 brm G9a nan pan egr Np CG5065 Hr96 jumu Dph5 RpL21 Sox15 Yp2 Yp1 Kdm4B cact
